Organism: Rattus norvegicus
Source: Gene Ontology annotations
Aspect: biological process
Evidence codes: ISO sequence orthology

Genes annotated directly (1):
- Lrp1 (LDL receptor related protein 1): involved in, ISO

Further genes annotated to more specific terms (3):
- Mir27b (microRNA 27b)
- Mir17 (microRNA 17)
- Mir106a (microRNA 106a)

GO term: regulation of pulmonary blood vessel remodeling
Any process that modulates the frequency, rate or extent of pulmonary blood vessel remodeling.
Identifier: GO:1905109
Synonyms: regulation of pulmonary blood vessel remodelling
Parent terms: is a regulation of blood vessel remodeling
Regulates: regulates pulmonary blood vessel remodeling
Child terms with annotated genes: positive regulation of pulmonary blood vessel remodeling (3)
